GO term: regulation of follicle-stimulating hormone secretion
Species: Canis lupus familiaris
Database: Gene Ontology annotations
Description: Any process that modulates the frequency, rate or extent of the regulated release of follicle-stimulating hormone.
Identifier: GO:0046880
Synonyms: regulation of follicle stimulating hormone secretion; regulation of FSH secretion
Parent terms: is a regulation of gonadotropin secretion
Regulates: regulates follicle-stimulating hormone secretion
Child terms with annotated genes: positive regulation of follicle-stimulating hormone secretion (1); negative regulation of follicle-stimulating hormone secretion (1)
Aspect: biological process
Evidence codes: IEA electronic annotation

Genes annotated directly (2):
- INHBA (inhibin subunit beta A): involved in, IEA
- INHA (inhibin subunit alpha): involved in, IEA

Further genes annotated to more specific terms (1):
INHBB
